Disease: hair disease
Species: Mus musculus
Database: Alliance of Genome Resources disease annotations
Description: An integumentary system disease that is located in hair.
Identifier: DOID:421
Synonyms: hair diseases
Parent terms: is a integumentary system disease; is a skin disease
Child terms with annotated genes: monilethrix (4); Bamforth-Lazarus syndrome (1); Bjornstad syndrome (1); brachycephaly, trichomegaly, and developmental delay (1); inflammatory poikiloderma with hair abnormalities and acral keratoses (1); trichorhinophalangeal syndrome type III (1); Naxos disease (2); trichohepatoenteric syndrome (2); trichodontoosseous syndrome (1); familial isolated trichomegaly (1); familial woolly hair syndrome (4); pure hair and nail ectodermal dysplasia (3); photosensitive trichothiodystrophy 1 (1); trichorhinophalangeal syndrome type I (1); Menkes disease (5); hypertrichosis (23); hypotrichosis (99); Hirsutism (4)
Evidence codes: IEA electronic annotation

Associated genes (9):
- Tchh (trichohyalin): implicated via orthology, IEA based on TCHH (Hsa)
- Krt87 (keratin 87): implicated via orthology, IEA based on KRT81 (Hsa), KRT86 (Hsa)
- Krt75 (keratin 75): implicated via orthology, IEA based on KRT75 (Hsa)
- Krt81 (keratin 81): implicated via orthology, IEA based on KRT81 (Hsa)
- Krt86 (keratin 86): implicated via orthology, IEA based on KRT86 (Hsa)
- Padi3 (peptidyl arginine deiminase, type III): implicated via orthology, IEA based on PADI3 (Hsa)
- Tgm3 (transglutaminase 3, E polypeptide): implicated via orthology, IEA based on TGM3 (Hsa)
- Hephl1 (hephaestin-like 1): implicated via orthology, IEA based on HEPHL1 (Hsa)
- Ripk4 (receptor-interacting serine-threonine kinase 4): implicated via orthology, IEA based on RIPK4 (Hsa)

Further genes annotated to more specific terms (145):
- Abca5 (ATP-binding cassette, sub-family A member 5)
- Abcc9 (ATP-binding cassette, sub-family C member 9)
- Adam17 (a disintegrin and metallopeptidase domain 17)
- Ahsg (alpha-2-HS-glycoprotein)
- Alx4 (aristaless-like homeobox 4)
- Antxr1 (anthrax toxin receptor 1)
- Apcdd1 (adenomatosis polyposis coli down-regulated 1)
- Ar (androgen receptor)
- Arid1a (AT-rich interaction domain 1A)
- Arid1b (AT-rich interaction domain 1B)
- Arid2 (AT-rich interaction domain 2)
- Atp7a (ATPase, copper transporting, alpha polypeptide)
- Atp7b (ATPase, copper transporting, beta polypeptide)
- BC016579 (cDNA sequence, BC016579)
- Bcs1l (BCS1 homolog, ubiquinol-cytochrome c reductase complex chaperone)
- Bdnf (brain derived neurotrophic factor)
- Bicra (BRD4 interacting chromatin remodeling complex associated protein)
- Btrc (beta-transducin repeat containing protein)
- Cchcr1 (coiled-coil alpha-helical rod protein 1)
- Cdh3 (cadherin 3)
- Cdsn (corneodesmosin)
- Cldn1 (claudin 1)
- Cst6 (cystatin E/M)
- Ctla4 (cytotoxic T-lymphocyte-associated protein 4)
- Dcaf17 (DDB1 and CUL4 associated factor 17)
- Dlx3 (distal-less homeobox 3)
- Dnmt1 (DNA methyltransferase 1)
- Dpf2 (double PHD fingers 2)
- Dph1 (diphthamide biosynthesis 1)
- Dph2 (DPH2 homolog)
- Dph5 (diphthamide biosynthesis 5)
- Dsc3 (desmocollin 3)
- Dsg4 (desmoglein 4)
- Dsp (desmoplakin)
- Eda (ectodysplasin-A)
- Edar (ectodysplasin-A receptor)
- Edaradd (EDAR associated via death domain)
- Ednra (endothelin receptor type A)
- Ehmt2 (euchromatic histone lysine N-methyltransferase 2)
- Eps8l3 (EPS8-like 3)
- Ercc2 (excision repair cross-complementing rodent repair deficiency, complementation group 2)
- Esr2 (estrogen receptor 2 (beta))
- Far2 (fatty acyl CoA reductase 2)
- Fbxw11 (F-box and WD-40 domain protein 11)
- Fgf5 (fibroblast growth factor 5)
- Foxe1 (forkhead box E1)
- Foxn1 (forkhead box N1)
- Gja1 (gap junction protein, alpha 1)
- H2-Aa (histocompatibility 2, class II antigen A, alpha)
- H2-Ab1 (histocompatibility 2, class II antigen A, beta 1)
- H2-D1 (histocompatibility 2, D region locus 1)
- H2-K1 (histocompatibility 2, K1, K region)
- H2-L (histocompatibility 2, D region locus L)
- H2-M10.1 (histocompatibility 2, M region locus 10.1)
- H2-M10.2 (histocompatibility 2, M region locus 10.2)
- H2-M10.4 (histocompatibility 2, M region locus 10.4)
- H2-M2 (histocompatibility 2, M region locus 2)
- H2-M3 (histocompatibility 2, M region locus 3)
- H2-Q1 (histocompatibility 2, Q region locus 1)
- H2-Q10 (histocompatibility 2, Q region locus 10)
- H2-Q2 (histocompatibility 2, Q region locus 2)
- H2-Q4 (histocompatibility 2, Q region locus 4)
- H2-Q6 (histocompatibility 2, Q region locus 6)
- H2-Q7 (histocompatibility 2, Q region locus 7)
- H2-Q8 (histocompatibility 2, Q region locus 8)
- H2-T23 (histocompatibility 2, T region locus 23)
- H6pd (hexose-6-phosphate dehydrogenase (glucose 1-dehydrogenase))
- Hdac1 (histone deacetylase 1)
- Hdac2 (histone deacetylase 2)
- Hdac7 (histone deacetylase 7)
- Hoxc13 (homeobox C13)
- Hr (Hr, lysine demethylase and nuclear receptor corepressor)
- Hsd11b1 (hydroxysteroid 11-beta dehydrogenase 1)
- Htra1 (HtrA serine peptidase 1)
- Igf1 (insulin-like growth factor 1)
- Ikbkg (inhibitor of kappaB kinase gamma)
- Il18 (interleukin 18)
- Il1rn (interleukin 1 receptor antagonist)
- Il2 (interleukin 2)
- Il4 (interleukin 4)
- Jup (junction plakoglobin)
- Kank2 (KN motif and ankyrin repeat domains 2)
- Kcnj8 (potassium inwardly-rectifying channel, subfamily J, member 8)
- Kdf1 (keratinocyte differentiation factor 1)
- Kdm1a (lysine (K)-specific demethylase 1A)
- Kdm4a (lysine (K)-specific demethylase 4A)
- Kdm4b (lysine (K)-specific demethylase 4B)
- Kdm4c (lysine (K)-specific demethylase 4C)
- Kdm5a (lysine demethylase 5A)
- Krt14 (keratin 14)
- Krt25 (keratin 25)
- Krt71 (keratin 71)
- Krt74 (keratin 74)
- Krt83 (keratin 83)
- Krt85 (keratin 85)
- Lef1 (lymphoid enhancer binding factor 1)
- Liph (lipase H)
- Lox (lysyl oxidase)
- Lpar6 (lysophosphatidic acid receptor 6)
- Lss (lanosterol synthase)
- Ltv1 (LTV1 ribosome biogenesis factor)
- Mbtps2 (membrane-bound transcription factor peptidase, site 2)
- Mx1 (MX dynamin-like GTPase 1)
- Mx2 (MX dynamin-like GTPase 2)
- Nans (N-acetylneuraminic acid synthase (sialic acid synthase))
- Nfkbia (nuclear factor of kappa light polypeptide gene enhancer in B cells inhibitor, alpha)
- Notch4 (notch 4)
- Odc1 (ornithine decarboxylase, structural 1)
- Phf10 (PHD finger protein 10)
- Pnpla6 (patatin-like phospholipase domain containing 6)
- Pnpla7 (patatin-like phospholipase domain containing 7)
- Poc1a (POC1 centriolar protein A)
- Ppp1cb (protein phosphatase 1 catalytic subunit beta)
- Prss8 (serine protease 8 (prostasin))
- Ptpn22 (protein tyrosine phosphatase, non-receptor type 22 (lymphoid))
- Rbm28 (RNA binding motif protein 28)
- Rpl21 (ribosomal protein L21)
- Rps23 (ribosomal protein S23)
- Shoc2 (Shoc2, leucine rich repeat scaffold protein)
- Skic2 (SKI2 subunit of superkiller complex)
- Skic3 (SKI3 subunit of superkiller complex)
- Slc25a24 (solute carrier family 25 (mitochondrial carrier, phosphate carrier), member 24)
- Smarca2 (SWI/SNF related BAF chromatin remodeling complex subunit ATPase 2)
- Smarca4 (SWI/SNF related, matrix associated, actin dependent regulator of chromatin, subfamily a, member 4)
- Smarcb1 (SWI/SNF related BAF chromatin remodeling complex subunit B1)
- Smarcc1 (SWI/SNF related BAF chromatin remodeling complex subunit C1)
- Smarcc2 (SWI/SNF related BAF chromatin remodeling complex subunit C2)
- Smarcd1 (SWI/SNF related BAF chromatin remodeling complex subunit D1)
- Smarcd2 (SWI/SNF related BAF chromatin remodeling complex subunit D2)
- Smarcd3 (SWI/SNF related BAF chromatin remodeling complex subunit D3)
- Smarce1 (SWI/SNF related BAF chromatin remodeling complex subunit E1)
- Snrpe (small nuclear ribonucleoprotein E)
- Sox11 (SRY (sex determining region Y)-box 11)
- Sox18 (SRY (sex determining region Y)-box 18)
- Sox4 (SRY (sex determining region Y)-box 4)
- Srebf1 (sterol regulatory element binding transcription factor 1)
- St14 (suppression of tumorigenicity 14 (colon carcinoma))
- Tpmt (thiopurine methyltransferase)
- Traf6 (TNF receptor-associated factor 6)
- Trps1 (transcriptional repressor GATA binding 1)
- Trpv3 (transient receptor potential cation channel, subfamily V, member 3)
- Twist2 (twist basic helix-loop-helix transcription factor 2)
- Vdr (vitamin D (1,25-dihydroxyvitamin D3) receptor)
- Wnt10a (WNT family member 10A)
- Zpr1 (ZPR1 zinc finger)
